Organism: Homo sapiens
Source: miEAA, miRTarBase mature

microRNAs (28):
hsa-miR-101-3p hsa-miR-103a-2-5p hsa-miR-1197 hsa-miR-1199-5p hsa-miR-193b-3p hsa-miR-25-3p hsa-miR-26b-5p hsa-miR-32-5p hsa-miR-363-3p hsa-miR-3664-3p hsa-miR-367-3p hsa-miR-4325 hsa-miR-4436a hsa-miR-4778-3p hsa-miR-4787-5p hsa-miR-496 hsa-miR-5000-3p hsa-miR-5705 hsa-miR-670-3p hsa-miR-6727-5p hsa-miR-6751-3p hsa-miR-6807-5p hsa-miR-6815-3p hsa-miR-6871-5p hsa-miR-6875-3p
hsa-miR-7703 hsa-miR-92a-3p hsa-miR-92b-3p

microRNA set: PIP5K1C
